Gene set: PMC5464927 F4
Species: Homo sapiens
Database: Enrichr library PFOCR Pathways 2023
Study: PMC5464927
Set type: genes read from a pathway figure of a published paper
Resource: https://pfocr.wikipathways.org/

Genes (9):
APC, AXIN2, BCL9, GSK3B, LEF1, LRP5, LRP6, TNK1, TNK2
